Asthenia
Homo sapiens, Human Phenotype Ontology gene annotations

A state characterized by a feeling of weakness and loss of strength leading to a generalized weakness of the body.

Identifier: HP:0025406
Synonyms: Lack of energy and strength; Weakness
Parent terms: is a Constitutional symptom

Genes with this phenotype in their diseases (27):
- GYS1 (glycogen synthase 1): glycogen storage disease due to muscle and heart glycogen synthase deficiency (OMIM:611556, 1/1)
- PLEKHM1 (pleckstrin homology and RUN domain containing M1): osteopetrosis, autosomal dominant 3 (OMIM:618107, 1/1)
- HNRNPA2B1 (heterogeneous nuclear ribonucleoprotein A2/B1): oculopharyngeal muscular dystrophy 2 (OMIM:620460, 7/7)
- LBR (lamin B receptor): Reynolds Syndrome (OMIM:613471, 1/1)
- SERPINA6 (serpin family A member 6): corticosteroid-binding globulin deficiency (OMIM:611489, 1/1)
- FDXR (ferredoxin reductase): multiple mitochondrial dysfunctions syndrome 9B (OMIM:620887, 1/1)
- PTCRA (pre T cell antigen receptor alpha): immunodeficiency 126, susceptibility to (OMIM:620931, 1/1)
- CRELD1 (CRELD disulfide isomerase 1): Jeffries-Lakhani neurodevelopmental syndrome (OMIM:620771, 1/18)
- DGUOK (deoxyguanosine kinase): Adult-onset multiple mitochondrial DNA deletion syndrome due to DGUOK deficiency (ORPHA:329314, occasional)
- PIGA (phosphatidylinositol glycan anchor biosynthesis class A): Paroxysmal nocturnal hemoglobinuria (ORPHA:447, very frequent)
- HSPB8 (heat shock protein family B (small) member 8): myopathy, myofibrillar, 13, with rimmed vacuoles (OMIM:621078, 2/2)
- TUBA4A (tubulin alpha 4a): congenital myopathy 26 (OMIM:621225, 1/1)
- MAN2B1 (mannosidase alpha class 2B member 1): Alpha-mannosidosis, infantile form (ORPHA:309282, frequent); Alpha-mannosidosis, adult form (ORPHA:309288, frequent)
- MDGA2 (MAM domain containing glycosylphosphatidylinositol anchor 2): developmental and epileptic encephalopathy 122 (OMIM:621608, 2/2)
- ARHGAP19 (Rho GTPase activating protein 19): Charcot-Marie-Tooth disease type 2KK (OMIM:621466, 3/5)
- TFR2 (transferrin receptor 2): TFR2-related hemochromatosis (ORPHA:225123, occasional)
- MTHFD1 (methylenetetrahydrofolate dehydrogenase, cyclohydrolase and formyltetrahydrofolate synthetase 1): combined immunodeficiency and megaloblastic anemia with or without hyperhomocysteinemia (OMIM:617780)
- MSL2 (MSL complex subunit 2): Karayol-Borroto-Haghshenas neurodevelopmental syndrome (OMIM:620985, 1/4)
- AIP (AHR interacting HSP90 co-chaperone): Acromegaly (ORPHA:963, frequent)
- CBLIF (cobalamin binding intrinsic factor): Congenital intrinsic factor deficiency (ORPHA:332, frequent)
- PRORP (protein only RNase P catalytic subunit): combined oxidative phosphorylation deficiency 54 (OMIM:619737, 1/8)
- NSDHL (NAD(P) dependent 3-beta-hydroxysteroid dehydrogenase NSDHL): CK syndrome (ORPHA:251383, very frequent)
- GPR101 (G protein-coupled receptor 101): Acromegaly (ORPHA:963, frequent)
- MEFV (MEFV innate immunity regulator, pyrin): Familial Mediterranean fever (ORPHA:342, frequent)
- SPTAN1 (spectrin alpha, non-erythrocytic 1): neuronopathy, distal hereditary motor, autosomal dominant 11 (OMIM:620528, 1/1)
- DARS2 (aspartyl-tRNA synthetase 2, mitochondrial): Charcot-Marie-tooth disease axonal type 2LL (OMIM:621485, 1/1)
- ALAS2 (5'-aminolevulinate synthase 2): X-linked sideroblastic anemia 1 (OMIM:300751, 1/1)

Genes in whose patients this phenotype was looked for and not seen (2):
- EMD (emerin): dilated cardiomyopathy 3C (OMIM:301163, 0/1)
- KIF1A (kinesin family member 1A): hereditary spastic paraplegia 30B (OMIM:620607, 0/1)
